# proteasome assembly

Organism: Schizosaccharomyces pombe
Source: Gene Ontology annotations
Aspect: biological process
Evidence codes: IBA biological aspect of ancestor; IEA electronic annotation; IGI genetic interaction; ISO sequence orthology

The aggregation, arrangement and bonding together of a mature, active proteasome complex.

Genes annotated directly (6):
- dss1 (proteasome regulatory particle lid subunit Dss1): involved in, IEA; ISO
- ecm29 (proteasome assembly chaperone Ecm29): involved in, IEA
- pac3 (proteasome assembly chaperone Pac3): involved in, IEA; ISO
- pac4 (proteasome assembly chaperone Pac4): involved in, IGI with SPOM_SPCC18.17C PMID:22681890; IEA
- SPOM_SPCC18.17C (proteasome non-ATPase regulatory subunit): involved in, IEA
- ump1 (proteasome maturation factor Ump1): involved in, IEA; IBA

Further genes annotated to more specific terms (2):
nas2, nas6

Identifier: GO:0043248
Synonyms: proteasome complex assembly; proteasome maturation
Parent terms: is a protein-containing complex assembly
Child terms with annotated genes: proteasome regulatory particle assembly (3); proteasome core complex assembly (1)
